pharyngeal pumping irregular WBPhenotype:0000020
Caenorhabditis elegans, WormEnrichr library Phenotypes WormBase 2018

Set type: genes associated with a phenotype

Genes (21):
- cha-1 (Choline O-acetyltransferase)
- eat-1
- eat-3 (Dynamin-like GTPase OPA1, mitochondrial)
- goa-1 (Guanine nucleotide-binding protein G(o) subunit alpha)
- kqt-1 (Potassium voltage-gated channel subfamily KQT member 5)
- mac-1 (Protein mac-1)
- nanp-1 (Phosphoglycolate phosphatase)
- pcca-1 (Propionyl-CoA carboxylase alpha chain, mitochondrial)
- slo-1 (BK channel;Calcium-activated potassium channel slo-1)
- snt-1 (C2 domain-containing protein;Synaptotagmin-1)
- unc-10 (Rab-3-interacting molecule unc-10)
- unc-11 (Phosphatidylinositol-binding clathrin assembly protein unc-11)
- unc-13 (Phorbol ester/diacylglycerol-binding protein unc-13;Protein kinase C)
- unc-17 (Vesicular acetylcholine transporter unc-17)
- unc-18 (Acetylcholine regulator unc-18)
- unc-2 (Voltage-dependent calcium channel type A subunit alpha-1)
- unc-26 (Synaptojanin)
- unc-32 (V-type proton ATPase 116 kDa subunit a 1)
- unc-36 (Voltage-dependent calcium channel unc-36)
- unc-57 (Endophilin-A homolog)
- unc-58 (Potassium channel domain-containing protein;Uncoordinated protein 58)
